microRNA set: CAGGCAC
Species: Homo sapiens
Database: miEAA, miRBase Seed family mature

microRNAs (2):
hsa-miR-6715b-5p, hsa-miR-4269
